Gene list: PMC3554339 F1
Species: Homo sapiens
Database: Enrichr library PFOCR Pathways 2023
Study: PMC3554339
Set type: genes read from a pathway figure of a published paper
Resource: https://pfocr.wikipathways.org/

Genes (9):
- TRAF2 (TNF receptor associated factor 2)
- IFNG (interferon gamma)
- TRAF5 (TNF receptor associated factor 5)
- RIPK3 (receptor interacting serine/threonine kinase 3)
- CYLD (CYLD lysine 63 deubiquitinase)
- FADD (Fas associated via death domain)
- TNF (tumor necrosis factor)
- TRADD (TNFRSF1A associated via death domain)
- RIPK1 (receptor interacting serine/threonine kinase 1)
